tRNA aminoacylation for protein translation
Pseudomonas aeruginosa PAO1, Gene Ontology annotations

The synthesis of aminoacyl tRNA by the formation of an ester bond between the 3'-hydroxyl group of the most 3' adenosine of the tRNA and the alpha carboxylic acid group of an amino acid, to be used in ribosome-mediated polypeptide synthesis.

Identifier: GO:0006418
Parent terms: is a tRNA aminoacylation; part of translation
Child terms with annotated genes: alanyl-tRNA aminoacylation (2); arginyl-tRNA aminoacylation (2); aspartyl-tRNA aminoacylation (1); cysteinyl-tRNA aminoacylation (1); glutamyl-tRNA aminoacylation (3); glutaminyl-tRNA aminoacylation (1); glycyl-tRNA aminoacylation (2); histidyl-tRNA aminoacylation (2); isoleucyl-tRNA aminoacylation (1); leucyl-tRNA aminoacylation (1); lysyl-tRNA aminoacylation (1); methionyl-tRNA aminoacylation (1); phenylalanyl-tRNA aminoacylation (2); prolyl-tRNA aminoacylation (1); seryl-tRNA aminoacylation (1); threonyl-tRNA aminoacylation (1); tryptophanyl-tRNA aminoacylation (1); tyrosyl-tRNA aminoacylation (2); valyl-tRNA aminoacylation (1)
Aspect: biological process
Evidence codes: IEA electronic annotation

Genes annotated directly: involved in, IEA (17):
- serS (serine--tRNA ligase)
- glnS (glutamine--tRNA ligase)
- thrS (threonine--tRNA ligase)
- trpS (tryptophan--tRNA ligase)
- tyrS1
- hisS (histidine--tRNA ligase)
- metG (methionine--tRNA ligase)
- tyrS2
- ileS (isoleucine--tRNA ligase)
- leuS (leucine--tRNA ligase)
- cysS (cysteine--tRNA ligase)
- gltX (glutamate--tRNA ligase)
- aspS (aspartate--tRNA ligase)
- argS (arginine--tRNA ligase)
- proS (proline--tRNA ligase)
- valS (valine--tRNA ligase)
- lysS (lysine--tRNA ligase)

Further genes annotated to more specific terms (8):
pheS pheT glyS PA2106 PA4724 glyQ alaS PA4939
